# ZNF548 (zinc finger protein 548)

Organism: Homo sapiens
Source: ChEA3 tissue library, cervix
Content: genes co-expressed with the factor in samples of this tissue

Co-expressed genes (300):
RP11-286N22.8, ZNF547, CH17-472G23.2, ZNF426, TRMT10B, CENPL, TTLL9, RP11-635N19.2, OAZ3, RPS20P21, COX6B2, RPL29P14, NUDT6, ZNF814, GSTO2, ARL10, CTC-571O20.1, ZNF233, RBM48, PDE12, NEGR1, ZBTB8A, PRR13P2, CHRNG, PCDHGA1,
MTRNR2L1, OR6X1, RP11-744K17.8, COX6CP1, ZNF197, RPL31P52, CACNG8, MTRNR2L11, TUBB1, RP11-107C16.2, RP11-478H13.4, ARRDC3, DNAAF1, KLB, CA14, TMEM145, RP11-79M21.3, FOXL1, RP11-745A24.1, HNRNPA3P9, RP11-59D5__B.3, SPDYE2B, EPB41L4A, AP000662.9, RP11-201O14.2,
AC019206.1, FAM166AP9, RP11-117N2.2, RP11-397P13.6, KRT18P31, ZNF394, OPRD1, TMEM236, C1orf56, AK3P5, RP11-633G11.1, MCMDC2, KCNB1, KRT18P7, AC010522.1, RPL23AP30, PROZ, AC004824.1, AC004824.2, RP11-65N13.6, PCDHB13, CENATAC, AC090154.1, RP11-333E13.2, PABPC1P1,
RP11-479I16.2, KLF3P2, GNAL, HIGD1AP13, AC131263.1, FOXC2, SLC6A14, ESCO2, TIGIT, RP1-128O3.5, MTND1P9, FTLP8, TUBD1, SLA2, CTC-308K20.4, NDUFB1P1, ZNF778, PARP8, RP1-261D10.1, RP1-39G22.4, CTC-370J7.1, DUSP4, KCNV1, NECTIN4-AS1, CAND2,
MRPL53P1, KIAA2012, C10orf120, RRP8, GDI2P2, METTL2A, DPRXP1, ZMYND19P1, TIMM10B, ZNF776, AC008759.1, RP11-1017G21.3, CH17-38B12.4, RP11-22C8.1, RP11-708L7.9, ZNF789, IYD, MRPS10P1, MCCD1, LDLRAD4, CFHR2, AC083855.5, PXMP4, RP11-757C15.4, RP11-109N23.5,
CHMP1B, SLC10A1, MLLT11, GGCX, RP11-474L11.5, PSMD6, RP11-646I6.3, GATAD1, ZNF561, AC073657.1, TSLIG2, PRPF38A, AC093826.1, KRABD2, MYT1L, KRT8P29, IGHVII-20-3, MTRNR2L10, ZNF530, TENM1, RP11-10O17.1, AC010970.2, RP11-386I23.1, MTRNR2L8, ACOT11,
RP11-172F4.2, SLC25A2, GLB1L3, ASB4, COL25A1, ABCD2, MOCS3, MAS1, BTBD18, AL691477.1, CSMD3, ZNF860, HIF1AP1, CYCSP2, TRBV23OR9-2, RP11-5P18.1, RP11-74K11.1, TMED11P, TOGARAM2, CFAP74, ABRAXAS1, RP3-522J7.5, TRIM41, BNIPL, DPY19L2P2,
RP13-488H8.1, TPRKBP1, RP11-215G15.4, FABP5P5, ITIH1, DCAF16, KLF4P1, MASP2, DIPK1A, RGMA, RP11-16F15.4, CTD-2010I16.1, RP11-779O18.2, SNAPC5, FAM227B, RPL7AP65, RP11-46I8.4, MYL6BP1, NUCLEOLINP1, LIN7C, DRC9, LEAP2, RP11-365D23.2, SLC26A5, TMPPE,
COTL1P2, RP11-419C5.3, MTND3P23, SCN3B, RP11-175G14.2, GFI1B, AC011406.2, AC109631.1, SLIRP-OT1, HYKK, C12orf76, HSPB9, RP11-466G12.3, METRNL, CYP4V2, MTERF4, ZSCAN25, FAM86B3P, RP11-295P9.2, CTA-276O3.4, ZNF347, NUP210L, PCDH17, RP11-462B18.1, HOOK3,
RP11-345I18.1, GOLGA8R, RP11-56L13.6, CTRC, RINL, RP11-697E2.10, RP11-98D18.7, AP003068.18, THRSP, C11orf71, ADAM1B, TP53TG5, ZNF785, IFNNP, SIGLEC11, ZNF200, BEST1, EVI5, OLFM1, ZNF490, TMEM190, ATG12, CCSER1, RP11-99A14.1, PPIAP17,
C2orf81, NIFKP9, ZNF273, ZNF597, AC079354.6, SNX27, CABLES2, ZNF791, RP11-526A4.1, MAML3, KLF10, PYGM, RILPL2, ZNF283, JMJD6, ZNF891, PDZD7, LSM8, ZKSCAN3, ANKLE1, MTCYBP4, CAMK4, TIMM9P3, ST8SIA1, MGAT4C,
ZNF586, GARIN4, CHRM5, RPL5P16, DLEU1, RP11-111M22.2, AC078974.2, CDK11A, ZNF304, CYFIP2, CEP41, TMCO2, TMED6, TTC21A, ATP6V0E1P1, WDR95P, RP5-1056L3.3, RP11-849F2.7, PLEKHH1, TLCD2, MPLKIP, TBXT, RP11-447H19.2, AC004980.10, POLR2J3
